Relations of Homo sapiens COL9A2 in curated interaction databases, through Pathway Commons

COL9A2 interacts with COL2A1 (HPRD) [PMID 11724554]; COLGALT2 (BioGRID) [PMID 33961781]; ERBB2 (IntAct/BioGRID) [PMID 31980649]; FEZ1 (IntAct/BioGRID/HPRD) [PMID 16169070]; HAP1 (IntAct/BioGRID/HPRD) [PMID 16169070]; MAG (HPRD) [PMID 2446864]; MEOX2 (BioGRID) [PMID 32296183]; MPPED2 (BioGRID) [PMID 35831314]; MTNR1A (IntAct/BioGRID) [PMID 26514267]; NOA1 (IntAct/BioGRID/HPRD) [PMID 16169070]; PHB1 (BioGRID) [PMID 19725029]; PLOD3 (BioGRID) [PMID 33961781]; PRNP (BioGRID) [PMID 36543142]; UBE2T (BioGRID) [PMID 35831314]; UBQLN1 (IntAct/BioGRID) [PMID 32296183]; UBQLN2 (IntAct/BioGRID) [PMID 32296183].
COL9A2 is in a complex with COL9A1 (IntAct) [PMID 1916105, 14681455, 17876790]; COL9A3 (IntAct) [PMID 1916105, 14681455, 17876790].